# NAPRT1

Organism: Homo sapiens
Source: miEAA, NPInter mature

microRNAs (15):
- hsa-miR-125a-3p
- hsa-miR-125b-5p
- hsa-miR-138-2-3p
- hsa-miR-15b-5p
- hsa-miR-16-1-3p
- hsa-miR-195-3p
- hsa-miR-296-3p
- hsa-miR-338-3p
- hsa-miR-424-5p
- hsa-miR-4319
- hsa-miR-485-3p
- hsa-miR-497-3p
- hsa-miR-503-3p
- hsa-miR-6884-5p
- hsa-miR-760
